Organism: Homo sapiens
Source: miEAA, NPInter mature

microRNAs (3):
- hsa-miR-1224-3p
- hsa-miR-6884-5p
- hsa-miR-1197

microRNA set: NONHSAG048582
